microRNA set: Npr2
Species: Mus musculus
Database: miEAA, NPInter mature

microRNAs (11):
mmu-miR-98-5p, mmu-miR-6349, mmu-miR-423-3p, mmu-miR-6921-5p, mmu-miR-665-3p, mmu-miR-206-3p, mmu-miR-196b-5p, mmu-miR-196a-5p, mmu-miR-1a-3p, mmu-miR-6382, mmu-miR-1961
